# linoleate 13S-lipoxygenase activity

Organism: Pseudomonas aeruginosa PAO1
Source: Gene Ontology annotations
Aspect: molecular function
Evidence codes: EXP inferred from experiment; IEA electronic annotation

Catalysis of the reaction: linoleate + O2 = (9Z,11E)-(13S)-13-hydroperoxyoctadeca-9,11-dienoate.

Genes annotated directly (1):
- PA1169 (arachidonate 15-lipoxygenase): enables, EXP PMID:27500637; IEA

Identifier: GO:0016165
Parent terms: is a oxidoreductase activity, acting on single donors with incorporation of molecular oxygen, incorporation of two atoms of oxygen
